# peptidyl-serine ADP-ribosylation (GO:0018312)

Organism: Danio rerio
Source: FishEnrichr library GO Biological Process GeneRIF Predicted zscore
Set type: genes predicted for the term from their co-expression with genes already linked to it

Genes (83):
akap12b, apela, arf1, aspm, aurka, bmp2b, ccnd1, cdc25b, cdkl1, cdkn1ca, cenpw, cep72, cfap298, cfap53, ctsk, daw1, dcbld2, ddx39ab, dkc1, dld, dnaaf4, dpy30, drc4, dvl2, efemp2a,
elavl1a, elavl2, erbb2, esco2, fbl, fgfr1a, fn1a, foxj1a, fzd2, gar1, gpc4, hcfc1a, hdac1, her8a, hspg2, ift54, kdm6ba, kdm7aa, kif17, kitlga, lbx2, myh10, nes, nipblb, nusap1,
pax3a, pbx4, pdgfrb, pias4a, piwil2, prdm5, prpf8, quob, rac1a, racgap1, rarab, runx1, ruvbl1, ruvbl2, ryk, scube3, slc2a10, smarca4a, smo, snai1a, snu13b, snw1, sox11a, sox19a, sox3,
ssrp1a, sycp1, ttk, vcp, vwa2, wee1, wls, yap1
